Gene list: nrf2
Species: Homo sapiens
Database: Harmonizome dataset GeneRIF Biological Term Annotations
Set type: biological term
Association: gene-biological term associations from literature-supported statements describing functions of genes
Measurement: association by literature curation

Genes (147):
GPX2, SOD1, KPNA6, BCL2, PALB2, NQO1, MUC5AC, PRDX1, RAC3, HSF1, MIF, CXCR3, GADD45GIP1, SRXN1, MIR1-2, HDAC6, ABCC3, ERBB2, POMC, CAMKMT, FXN, NPC1, MIR206, CAV1, JUN,
GLO1, MT1F, DDIT3, APP, AKR1B10, NOX4, NFE2, S100A9, HDAC2, SHC1, SLC15A1, MFN1, USP15, HMOX1, SMAD3, GFER, RELA, SLC7A11, MAPK7, EZH2, ACTB, GABPA, NFE2L1, IL6, MAPK14,
TCF20, PREPL, CARM1, YY1, PRMT1, EP300, TP53, NAT2, GCLC, BRCA1, NFKB1, CYP2E1, EGFR, PIR, BPTF, HMGB1, SPP1, NOX1, GSK3B, CXCL8, MST1R, RBX1, S100A8, MAFG, RAC1,
FGF1, ENC1, KLF2, MIR28, MDM2, IGF1, NCOA3, PPP3CB, CYP2A6, CUL3, SSB, CBR1, AHR, F2RL1, ABCG2, KLF9, SYVN1, PRKCE, BIRC2, PPP3CA, KEAP1, FTH1, MIR200A, PIK3CA, ABCC4,
FTL, MAPK1, PARK7, ABCB11, PRKCD, BACH1, ESR1, KPNA1, LUCAT1, ATF4, GSTP1, SOD3, CCL11, AMER1, PTMA, RXRA, PTGS2, MYC, CD36, EIF2S1, NFE2L2, HACE1, KRAS, CDH1, AREG,
SNCA, KPNB1, MFN2, NRF1, TARDBP, IER3, MAF, VEGFA, PPARGC1A, NGF, CES1, UGT2B7, PARP1, MTOR, HIF1A, SIAH2, SQSTM1, BTRC, NQO2, AKT1, SLC40A1, OLR1
